Organism: Xenopus tropicalis
Source: Alliance of Genome Resources curated wild-type expression

Genes expressed here (10):
- osr2 (odd-skipped related transcription factor 2): (NF stage 42, RNA in situ) PMID:22791896; (NF stage 28, RNA in situ) PMID:22791896; 1 more
- nkx2-1 (NK2 homeobox 1): (NF stage 37 and 38, RNA in situ) PMID:30337486
- fosl2 (FOS-like antigen 2): (NF stage 33 and 34, RNA in situ) PMID:31121318; (NF stage 37 and 38, RNA in situ) PMID:31121318
- npnt (nephronectin): (NF stage 39, RNA in situ) PMID:20977901
- akr1d1 (aldo-keto reductase family 1, member D1): (NF stage 46, RNA in situ) PMID:27373510
- fgfr1 (fibroblast growth factor receptor 1): (NF stage 42, RNA in situ) PMID:25156440
- wnt9a (wingless-type MMTV integration site family member 9A): (NF stage 40, RNA in situ) PMID:17436276; (NF stage 37 and 38, RNA in situ) PMID:17436276
- osr1 (odd-skipped related transcription factor 1): (NF stage 28, RNA in situ) PMID:22791896; (NF stage 33 and 34, RNA in situ) PMID:22791896; 2 more
- sulf2 (sulfatase 2): (NF stage 40, RNA in situ) PMID:20206618
- sftpc (surfactant, pulmonary-associated protein C): (NF stage 37 and 38 to 42, RNA in situ) PMID:22791896; (NF stage 42, RNA in situ) PMID:21215266; 1 more

Structure: respiratory system
Functional system which consists of structures involved in respiration (breathing).
Identifier: XAO:0000117
Parent terms: is a anatomical system
